Organism: Homo sapiens
Source: SynGO

Annotated genes (3):
- IL1RAP (interleukin 1 receptor accessory protein): PMID 22357843 (cultneuron, confocal, overexpression); PMID 22357843 (nonneuron, confocal, overexpression)
- IL1RAPL1 (interleukin 1 receptor accessory protein like 1): PMID 21926414 (cultneuron, nonneuron, confocal, ip, overexpression); PMID 21926414 (cultneuron, nonneuron, confocal, overexpression)
- PTPRD (protein tyrosine phosphatase receptor type D): PMID 21926414 (cultneuron, nonneuron, confocal, ip, overexpression)

Synaptic term: trans-synaptic signaling by trans-synaptic complex
GO term: GO:0099545
